# uveal coloboma

Organism: Mus musculus (genes given as human orthologs)
Source: Harmonizome dataset MPO Gene-Phenotype Associations
Set type: phenotype
Association: gene-phenotype associations from phenotyping studies of knockout mice
Measurement: association by various assays depending on phenotype

congenital defect of the uvea in which some part of the structure is absent (Mammalian Phenotype Ontology, MP_0012533)

Genes (9):
SMOC1, HS2ST1, GLCE, JAG1, RPS7, CITED2, NDST1, PAX2, MYO10

Link: http://www.informatics.jax.org/searches/Phat.cgi?id=MP:0012533
